Organism: Homo sapiens
Source: ChEA3, GTEx co-expression library
Content: the 300 genes whose expression follows the factor's most closely across GTEx samples

Co-expressed genes (300):
RBPMS, KANK2, SRF, PALLD, TGFB1I1, KCNMB1, PGM5, ILK, PPP1R12B, PDZRN3, SMTN, MSRB3, MYL9, TEAD2, TTC23, CALD1, BMPR1A, SORBS1, SLMAP, LPP, SELENOM, JPH2, MYH11, LMOD1, SYNM,
TBC1D1, MYOCD, GPC4, MYLK, LIMS2, BAG2, CACNA1C, VCL, KCNQ4, CACNA1H, SIX5, DHX35, ACTN1, METTL24, CNN1, SPEG, TEAD3, DMPK, MAF1, CTF1, TPM1, PPP1R12A, PLEKHO1, MRGPRF, SYDE2,
PARVA, DORIP1, PDLIM7, PDE5A, WWTR1, FERMT2, NIBAN1, PRDM11, CBY1, SETD1B, DPYSL3, TLN1, MYL6, SVIL, PPP1R12C, LINC01278, KCNMA1, ARHGAP10, SPOP, TPM2, PRUNE2, HAND2, TES, PKIG, ANTXR2,
DAPK3, MXRA7, TOR1AIP1, SYNPO2, FOXP1, KLHL42, CSRP1, FBXL22, STON1, ROR2, ITGA1, DIP2C, CCDC102A, DCP1B, RRAS, TMEM9B, PCSK7, DES, ABL1, VEZF1, DENND2B, MAP3K20, EOGT, RAB23, RBPMS2,
PPP1CB, RAP1A, TNS1, ANGPTL1, S1PR3, ADH5, ALDH1B1, EML1, NEK9, RNF216, CSPG4, TSPAN2, KLHL23, FLNA, ADAMTSL3, VIPR2, FAM20B, SETBP1, RASSF3, ARMC9, HAND2-AS1, FOXP2, NT5DC3, ENAH, UBE2Q2,
ARHGEF25, SYDE1, ANAPC16, ACTG2, LZTS2, NRP2, IRAG1, SIVA1, RAMP1, DNAJB5, EMILIN1, MRGPRF-AS1, TNRC18, CCDC69, MBNL1-AS1, RNF150, DIP2B, DCHS1, ZNF639, CCDC107, BLOC1S2, PDE3A, HACD1, IFT81, INAFM2,
NME4, PBX1, GFOD3P, TNFSF12, PDZRN4, BCL9, HECTD2, GUCY1A1, INIP, MARVELD1, GJC1, CCDC9B, DIXDC1, ATF4, ANO6, C8orf88, TCEAL1, CZIB, ADAMTS9-AS2, HSPB8, DSTN, CRTC3, RERE, DMWD, SPECC1L,
MEIS1, ZBTB26, DVL3, TMEM33, STX6, BCL7B, ZBTB33, RYK, SLC12A4, ITGA7, SOD3, MANBAL, INPPL1, MAFK, INPP5A, WDR1, AOPEP, FGFR1, HSPG2, CACNB2, EPHA7, IGSF9B, FOXF1, SLC29A1, FBXO30,
PCDHB15, SMAD4, MUS81, KIF7, JMJD8, ARHGEF17, FOXF2, MAMDC2, BTC, SMC2-DT, SAE1, TACR2, TTC28, ANKS1A, FCHO1, CC2D2A, NTN1, TMEM200B, CPXM2, PCDH7, CSDE1, DUSP3, ADAMTS9-AS1, FENDRR, TCF7L1,
NFIC, CLN8, SLC39A13, AFAP1, DPF2, PCDHB12, RDH14, OCRL, CHMP3, RASL12, LAMB2, DDX50, ABI1, OPN1SW, C6orf89, TAGLN, TMEM252, DIP2C-AS1, RANBP3, GTF2IRD2B, FHL1, PTGIS, COL4A2, STON1-GTF2A1L, NFATC4,
ESYT2, CUEDC1, LDLRAD2, PLA2G2C, CHRM3, RNF216-IT1, MIPOL1, ATP2B4, PRICKLE2, SEMA3A, THUMPD1, GTF2A1L, STXBP4, TMEM8B, ITGA9, EHBP1L1, NR1H2, NEXN, FZD7, TRMT61A, ARAP2, LSM11, UFSP2, IMMP2L, ZNF496,
HCFC2, REEP1, GPD2, UNC45A, COL4A6, DMD, TGFA, EBF4, JMY, HOXA3, FILIP1L, JAM3, AKT1, FYCO1, PLEKHA3, IGHMBP2, C1QTNF7, RWDD1, ADARB1, GTF2IRD2, RAB34, COL4A5, TSHZ3, PPP1R14A, MRGPRD

Transcription factor: SCMH1 (Scm polycomb group protein homolog 1)
